Organism: Homo sapiens
Source: Enrichr library Rare Diseases AutoRIF ARCHS4 Predictions
Set type: genes associated with a disease
Resource: https://amp.pharm.mssm.edu/geneshot/

Genes (200):
CSE1L, NDC1, KIF15, HDAC1, CALR, SEPTIN9, CDCA5, PTBP1, MELK, TICRR, TCF19, CCNB2, IQGAP3, NACC1, ILF3, MOGS, SURF4, SACK1D, HNRNPL, RRP1B, TRRAP, NCAPD2, SLC39A14, YBX1, SLC1A5,
SRRT, IPO5, DHX9, KIF23, GATAD2A, EIF3B, PAICS, MCM7, CLUH, XPO1, DHX37, ARHGAP11A, KIF14, VARS1, KIFC1, EIF4G1, ZDHHC5, CARM1, HDLBP, RRM2, RACGAP1, TMPO, MLEC, PRPF19, MKI67,
CEP55, SRSF1, HNRNPU, NEMP1, SEC61A1, GCN1, TRIM28, TUBB4B, PDIA4, MCM5, SPAG5, BUB1B, AHCY, NUP153, PRC1, PLCB3, SF3B3, HEATR1, RAVER1, LRRC59, RAD23B, EIF3A, EIF4H, NONO, UPF1,
CDCA2, AURKB, ICMT, HIRA, FEN1, SNRNP200, U2AF2, MCM3, TOP2A, ESPL1, CDC25A, P4HB, KIF4A, DEPDC1, PES1, PARP1, CAD, TOPBP1, LMNB2, CCNB1, NSD2, NUP205, ECT2, FOXM1, SMC4,
SMG5, BLTP2, E2F1, HJURP, PRPF8, LMNB1, G3BP1, MYBL2, NCAPG, KPNB1, FAM120A, CDC6, NUP188, RRM1, CDCA8, MYBBP1A, HNRNPF, HUWE1, PPM1G, SUPT6H, SMPD4, POM121, RUMY4, CNOT1, POLD1,
HSPD1, KIF11, NCAPD3, RCC2, ETF1, MTHFD1, PDIA6, ATXN2L, BUB1, NOP9, NUP98, GANAB, PLK1, KIF2C, ANLN, SYNCRIP, CCT3, CIP2A, NCAPG2, SLC7A1, ALYREF, PI4K2B, NCAPH, HNRNPAB, IPO7,
PSMD3, JPT2, KIF20A, RANGAP1, PLK4, TACC3, SERBP1, HASPIN, CKAP2L, HNRNPUL1, MCM4, CKAP5, SLC39A7, CERS2, SHCBP1, LRPPRC, PRRC2A, KHSRP, DDX21, NAA50, ANAPC1, HNRNPA3, ATAD2, KIF22, INCENP,
TPX2, CCNA2, NUSAP1, ACIN1, VCP, HDGF, SSRP1, XPOT, CDC20, LARP1, TTK, MCM2, SKA3, RCC1, WDR5, STIP1, FANCI, ASPM, CCNF, PRKDC, TFDP1, HCFC1, SZRD1, NUF2, RFWD3

Gene list: Tetraploidy
